# renal tubulopathy-encephalopathy-liver failure syndrome

Organism: Homo sapiens
Source: GenCC gene-disease validity submissions

Genes (1):
- BCS1L (BCS1 ubiquinol-cytochrome c reductase complex chaperone): supportive (autosomal recessive, Orphanet) PMID:11528392

Identifier: MONDO:0016811
